Curated Gene Ontology annotations of one organism
Evidence codes: ISS sequence or structural similarity

mitochondrial inner membrane (cellular component, GO:0005743)
- MT-CYB (Cytochrome b): located in, ISS

Organism: Didelphis albiventris
